CENPB (centromere protein B)
Homo sapiens, ChEA3 tissue library, lung

Content: genes co-expressed with the factor in samples of this tissue

Co-expressed genes (300):
SENP3 SCAF1 RABL6 TRIM28 U2AF2 NELFB ZNF768 HNRNPL PTPA LRFN4 SSRP1 PLCB3 SPINDOC LRRC59 SCRIB ATXN7L3 GNA11 CARM1 FBXL19 RPS6KA4 ZNF598 RAB35 TRAF7 AP3D1 GCN1
SLC4A2 YWHAG SOX12 SLC27A4 AP2A1 ZNF787 ESRRA CAPN15 MTA2 TSSK5P NACC1 RNF40 PCNX3 HIRA REPIN1 PES1 AHCY ENTR1 TMEM250 SNX12 MEGF8 GIPC1 HNRNPUL2-BSCL2 POFUT1 ZNF865
DVL1 LLGL1 CDC25B GANAB DDX54 MGAT4B ANKRD52 ATAD3A NR2F6 RCC1L LARP1 LMNB2 PELP1 PRPF19 PRR22 STRN4 IRAK1 RBM10 EIF4G1 USP22 KLC2 UBQLN4 FOXK2 INTS1 ARHGDIA
BOP1 GJD3 CDR2L CLUH ICMT CCAR2 PTMS ZMYND19 LONP1 RPS17 PVR DLST CIZ1 SLC2A4RG CCT7 GPRIN1 CDC42BPB TEX261 PPP1R14B RPLP0 PKM NIBAN2 BTBD2 ABL1 LSM14B
PIK3R2 ARHGAP35 KHSRP ZFP91 EIF4H ZNF777 UBE2Z ACLY SBF1 LASP1 TOR4A RBM15B ENTPD6 CEP170B SMARCD1 NAT14 KLF16 ISOC2 PPM1G MAZ GSK3A WIZ ZNF512B MLLT1 PPP1R26
TKT PHKA1 P4HB EEF1G UBTF FAM168B RAC3 PPP5C GNB2 FXR2 ZBTB12 CIC MTA1 TCF3 BCAR1 JPT2 SCYL1 PRC1 UBA1 DYNC2I2 ERF NONO BAG6 POLRMT CHST3
TUBB3 BLTP2 ACTN4 PFKP KDM5C ZNF205 CAD PRR12 ZCCHC3 PPP2R1A NOL6 SHMT2 CTDNEP1 MAST2 SMYD5 RRS1 YBX1 ANAPC2 MBD3 RAB11FIP3 MEX3D RAD23B ACTG1 UBFD1 PPP6R1
CNOT3 CDK16 FZD2 IARS1 HDLBP EIF5A CCT3 AKT1S1 AXIN1 FEN1 KIF1C UNC45A FLNA PTBP1 POLD1 OCRL DBNDD1 SCRN1 PYCR1 AJUBA UCK2 GALNT2 UBE2Q1 FH CTB-50L17.10
DDX23 ZNF282 RPUSD1 TELO2 VPS37D NOMO1 FTSJ3 SAMD1 YKT6 LRRC45 SLC25A3 MEN1 PTPN11 HDGF FAAP100 SACK1G RECQL4 MAP3K10 TEAD1 QSOX2 PCNA GIT1 DDB1 SAE1 ADISSP
IARS2 SZRD1 NUP188 PHRF1 LRP3 MYPOP TBC1D16 TMEM201 EEF2 NT5DC2 GEMIN4 RUSC2 TTLL12 RAB5C GTF2F1 RAI1 ABHD12 RIC8A ALYREF KDELR1 MEIS3P1 LRRC20 PRAG1 SLC25A10 TBC1D9B
FAM120A CNOT12 CANT1 SART1 TSR1 CHAF1A FLII IRF2BP1 TRIP6 PRPF8 RPSA FOXM1 MCM2 PIP4K2B ABCF2 CDC25A HCFC1 AGRN MLEC IFRD2 CD99L2 CAMSAP1 INF2 IPO5 DHX38
CBX8 AP1S1 RPL7A DNAAF5 GPS1 TAOK2 TRMT61A TSPAN17 IPO7 SLC25A22 PFN2 ZNF358 ARFGAP1 RTL6 DVL2 VAV2 CDCA5 METTL13 ITGB5 PSMD2 FAM234A G6PD PSAT1 IER5L KPNB1
